Organism: Xenopus tropicalis
Source: Gene Ontology annotations
Aspect: molecular function
Evidence codes: IBA biological aspect of ancestor

Genes annotated directly (2):
- cryz (crystallin zeta): enables, IBA
- qdpr (quinoid dihydropteridine reductase): enables, IBA

GO term: NADPH binding
Binding to the reduced form, NADPH, of nicotinamide-adenine dinucleotide phosphate, a coenzyme involved in many redox and biosynthetic reactions.
Identifier: GO:0070402
Synonyms: NADP (reduced) binding; reduced NADP binding; reduced nicotinamide adenine dinucleotide phosphate binding
Parent terms: is a anion binding; is a NADP binding
